# PE(20:3(5Z,8Z,11Z)/18:4(6Z,9Z,12Z,15Z))

Organism: Homo sapiens
Source: Harmonizome dataset HMDB Metabolites of Enzymes
Set type: metabolite
Association: protein-metabolite associations by manual literature curation
Measurement: association by literature curation

Genes (42):
PISD ATP10D PLA2G2E PLSCR4 PEMT PLD2 ATP11A PLSCR1 PLA2G6 CEPT1 PLD4 PLD1 ATP8B1 ATP8B2 ATP11B PLA2G1B ATP11C PLA2G10 PLSCR3 ATP8A2 PLSCR2 PLA2G12B PLSCR5 PLD3 PEBP1
ATP9A PLA2G4B PLA2G5 PLA2G2F ATP8A1 PLA2G3 SELENOI ATP10A NAPEPLD PLA2G4A ATP10B ATP8B3 PLTP PEBP4 ATP8B4 ABHD4 PLA2G2D

Link: http://www.hmdb.ca/metabolites/HMDB09327
